Organism: Homo sapiens
Source: Human Phenotype Ontology gene annotations

Genes with this phenotype in their diseases (2):
- SDHD (succinate dehydrogenase complex subunit D): Carcinoid syndrome (ORPHA:100093, frequent)
- APC (APC regulator of Wnt signaling pathway): familial adenomatous polyposis 1 (OMIM:175100)

Phenotype: Small intestine carcinoid
Identifier: HP:0006722
Parent terms: is a Carcinoid tumor; is a Neoplasm of the small intestine
